Cell type: Proliferating cells, Pituitary
Species: Mus musculus
Database: singleCellBase
Papers: Control of the Anterior Pituitary Cell Lineage Regulator POU1F1 by the Stem Cell Determinant Musashi
Tissue: Pituitary

Markers, PMID 33373440 (2):
Mki67, Top2a
